Set: inward rectifier potassium channel activity
Species: Homo sapiens
Database: Harmonizome dataset GO Molecular Function Annotations 2023
Description: Catalysis of the transmembrane transfer of a potassium ion by an inwardly-rectifying voltage-gated channel. An inwardly rectifying current-voltage relation is one where at any given driving force the inward flow of K+ ions exceeds the outward flow for the opposite driving force. The inward-rectification is due to a voltage-dependent block of the channel pore by a specific ligand or ligands, and as a result the macroscopic conductance depends on the difference between membrane voltage and the K+ equilibrium potential rather than on membrane voltage itself. (Gene Ontology, GO_0005242)
Link: http://amigo.geneontology.org/amigo/term/GO:0005242
Set type: molecular function
Association: gene-molecular function associations from curated gene annotations
Measurement: association by literature curation

Genes (27):
ABCC8 ABCC9 KCNE2 KCNH2 KCNH6 KCNH7 KCNJ1 KCNJ10 KCNJ11 KCNJ12 KCNJ13 KCNJ14 KCNJ15 KCNJ16 KCNJ18 KCNJ2 KCNJ3 KCNJ4 KCNJ5 KCNJ6 KCNJ8 KCNJ9 KCNK1 KCNK6 KCNN1
KCNN2 KCNN3
